Organism: Canis lupus familiaris
Source: Gene Ontology annotations
Aspect: biological process
Evidence codes: IEA electronic annotation

Genes annotated directly (1):
- ANKRD13C (ankyrin repeat domain 13C): involved in, IEA

Further genes annotated to more specific terms (11):
BCL2, CAV1, ITGA5, MCL1, MYBBP1A, NOTCH1, PTRH2, SIK1, SNAI2, TLE1, TLE5

GO term: regulation of anoikis
Any process that modulates the frequency, rate or extent of anoikis.
Identifier: GO:2000209
Synonyms: regulation of detachment induced cell death; regulation of suspension induced apoptosis
Parent terms: is a regulation of apoptotic process
Regulates: regulates anoikis
Child terms with annotated genes: positive regulation of anoikis (4); negative regulation of anoikis (8)
